# IBIDS syndrome

Organism: Homo sapiens
Source: Enrichr library Rare Diseases GeneRIF ARCHS4 Predictions
Set type: genes associated with a disease
Resource: https://www.ncbi.nlm.nih.gov/gene/about-generif

Genes (200):
ABCF2, ACTN1, ADAM15, ADAM9, ADAMTS2, AKT1S1, AP1S1, AP2S1, ARSJ, ATAD3A, BAX, BCAR1, BCAR3, BDKRB2, BMP1, BPNT1, C11orf24, CALR, CALU, CAPN2, CAV1, CAVIN1, CCBE1, CCND1, CD151,
CD248, CD276, CD59, CDC37, CDC42EP1, CHPF, CHPF2, CKAP4, CLMP, CNOT12, COL12A1, COL16A1, COL1A1, COL6A2, COL6A3, CREB3L1, CTB-50L17.10, CYFIP1, DAP, DRAP1, EFEMP2, EHD2, EIF6, EMC1, EMILIN1,
ENTREP3, EVC, EXT1, EXT2, FAM114A1, FAM20C, FBLIM1, FKBP10, FKBP9, FN1, FOSL1, FRMD6, FSTL1, GALNT5, GAS6, GATD1, GIPC1, GPC1, GPX8, HDLBP, HFE, HM13, HMGXB3, ICMT, IFNWP19,
IGFBP4, IGFBP6, IKBIP, IRAK1, ITGA3, ITGA5, ITGB1, ITGB5, KCNK2, KDELR1, KDELR2, KIRREL1, LAMC1, LAYN, LGALS1, LIMK1, LMNA, LOX, LOXL1, LOXL2, LRRC59, LTBP2, LTBR, LZTS2, MARVELD1,
MMP14, MMP2, MRC2, MRGPRF, MRPL4, MTG2, MXRA8, MYO1C, MYOF, NAGLU, NCLN, NDST1, NIBAN2, NOC2L, NPM3, NT5E, OSMR, P3H1, P3H3, P3H4, P4HB, PAMR1, PARVA, PCDHGB5, PCOLCE,
PDLIM4, PHLDA2, PHLDA3, PLCB3, PLCD3, PLIN3, PLOD1, PLOD3, PLPP2, PLXNA1, PLXNA3, PMPCA, POFUT1, POFUT2, PPP1R14B, PRRX2, PSMD2, PTK7, PXDN, RAB34, RCN3, RHBDF1, RHOC, RIN1, RNH1,
RRAS, S100A16, SACK1G, SCAMP4, SCARF2, SDF4, SEC61A1, SERINC2, SERPINH1, SHC1, SLC20A1, SLC35E1, SLC39A13, SLC39A7, SLC4A2, SLC52A2, SPOCD1, SRPX, STC2, SUMF2, SURF4, SYDE1, TBL2, TGFB1I1, TGFBI,
THOP1, TIMP2, TMED3, TMED9, TMEM119, TMEM132A, TMEM158, TNFRSF12A, TOMM40, TONSL, TPM4, TRAM2, TRAPPC5, TRIP6, TSPAN4, TUBB6, TWIST2, UBTD1, VASN, VEGFC, WNT5B, YIF1A, YIPF2, YKT6, ZNF469
